positive regulation of protein localization to nucleolus
Homo sapiens, Gene Ontology annotations

Any process that activates or increases the frequency, rate or extent of protein localization to nucleolus.

Identifier: GO:1904751
Synonyms: positive regulation of protein localisation in nucleolus; positive regulation of protein localisation to nucleolus; positive regulation of protein localization in nucleolus; up regulation of protein localisation in nucleolus; up regulation of protein localisation to nucleolus; up regulation of protein localization in nucleolus
Parent terms: is a positive regulation of protein localization to nucleus; is a regulation of protein localization to nucleolus
Regulates: positively regulates protein localization to nucleolus
Aspect: biological process
Evidence codes: IDA direct assay; IEA electronic annotation; IMP mutant phenotype

Genes annotated directly (7):
- CACNB4 (calcium voltage-gated channel auxiliary subunit beta 4): involved in, IEA
- MCRS1 (microspherule protein 1): involved in, IDA PMID:16571602
- NMD3 (NMD3 ribosome export adaptor): involved in, IMP (has input XPO1) PMID:23782956
- NPM1 (nucleophosmin 1): involved in, IEA
- PINX1 (PIN2 (TERF1) interacting telomerase inhibitor 1): involved in, IDA (has input TERF1) PMID:19265708
- SIGMAR1 (sigma receptor chaperone 1): involved in, IEA
- TERT (telomerase reverse transcriptase): involved in, IDA (has input TERF1) PMID:24415760
